Organism: Homo sapiens
Source: Rat Genome Database disease ontology annotations
Evidence codes: EXP inferred from experiment

Genes annotated directly (1):
- TERT (telomerase reverse transcriptase): EXP from CTD PMID:12629597

Disease: Cri-du-Chat syndrome
A syndrome that has material basis in deletion of the end of the chromosome 5 p arm and that is characterized by intellectual disability, delayed development, small head size, low birth weight, weak muscle tone widely set eyes, low-set ears, a small jaw, a rounded face and a high-pitched cry that sounds like that of a cat.
Identifier: DOID:12580
Synonyms: 5p deletion syndrome; 5p minus syndrome; 5p Minus Syndromes; 5p partial monosomy syndrome; 5p Syndrome; 5p- Syndromes
Parent terms: is a chromosomal deletion syndrome; is a intellectual disability; is a Multiple Abnormalities
